Phenotype: abolished mitotic spindle disassembly
Species: Schizosaccharomyces pombe
Database: PomBase single-locus phenotype annotations
Description: A cell phenotype in which mitotic spindle disassembly does not occur.
Identifier: FYPO:0004622
Synonyms: abolished mitotic spindle disassembly during vegetative growth; spindle disassembly involved in mitosis abolished
Parent terms: is a abnormal mitotic spindle disassembly

Genes whose perturbation gives this phenotype (4):
- apq12 (nuclear membrane organization protein Apq12): apq12delta (deletion, microscopy) PMID:32502403
- imp1 (importin alpha family nuclear import signal receptor adaptor Imp1): imp1delta (deletion, microscopy) PMID:32502403
- klp8 (kinesin-like protein Klp8): klp8+ (wild_type, Overexpression, microscopy) PMID:31276301
- mto1 (gamma tubulin complex linker Mto1): mto1delta (deletion, microscopy) PMID:15772152
